# BIOCARTA_STEM_PATHWAY

Organism: Rattus norvegicus
Source: MSigDB C2, Enrichment Map gene sets
Note: members projected from human orthologs

Genes (12):
- Csf1 (colony stimulating factor 1)
- Il9 (interleukin 9)
- Il4 (interleukin 4)
- Csf2 (colony stimulating factor 2)
- Il7 (interleukin 7)
- Cd8a (CD8 subunit alpha)
- Cd4 (Cd4 molecule)
- Il5 (interleukin 5)
- Il6 (interleukin 6)
- Il2 (interleukin 2)
- Epo (erythropoietin)
- Il11 (interleukin 11)
